Organism: Homo sapiens
Source: Harmonizome dataset GeneSigDB Published Gene Signatures
Set type: PubMedID
Association: gene-PubMedID associations by PubMedID of publication reporting gene signature
Measurement: association by data aggregation

Genes (265):
ADAMTS1, ADAMTS8, ADD1, ADM, AGGF1, AGPAT2, AGTPBP1, AMOT, ANG, ANGPT1, ANGPT2, ANGPTL3, ANGPTL4, ANPEP, ARNT2, AURKB, AZU1, BAX, BCL2, BHLHE40, BIRC5, BNIP3L, BTG1, CA1, CA12,
CA9, CAMK2G, CAMTA1, CASP1, CAT, CCL2, CCN2, CCND1, CD36, CDC34, CDC42, CDH5, CDK20, CEACAM1, CHGA, CLIP1, COL18A1, COL1A1, COL4A3, CREBBP, CSF3, CST7, CSTB, CXCL1, CXCL3,
CXCL8, CYGB, DAPK3, DCTN2, DNAJB1, DR1, E2F3, E2F6, ECE1, EEF1A1, EFCAB13, EFNA2, EFNA5, EFNB2, EGF, EGFL7, EGFR, EGLN2, ENG, ENO1, EP300, EPAS1, EPHB4, EPO, ERBB2,
EREG, ERO1A, ETS1, F2, FAM13A, FCRL3, FGF1, FGF2, FGF4, FGF6, FGF7, FGFR1, FGFR2, FGFR3, FGFR4, FLT1, FN1, FOS, GAP43, GNA11, GPI, GPX1, GSTO1, GYS1, HAND2,
HBB, HGF, HIF1A, HIF1AN, HIF3A, HILPDA, HK2, HMOX1, HPSE, HYOU1, ID1, ID2, ID3, IFNA1, IFNB1, IFNG, IGF1, IGF2, IGFBP1, IL10, IL12A, IL18, IL1A, IL1B, IL6,
IL6ST, IPCEF1, IQGAP1, ITGA5, ITGAV, JPT1, KAT5, KDR, KHSRP, KIT, KLK3, KRT1, LCT, LDHA, LEP, LIPE, LOX, LYVE1, MAN2B1, MARS1, MDK, MIXL1, MMP14, MMP19, MMP2,
MMP9, MOCS3, MSR1, MT3, MYBL2, MYCN, MYL11, NAA10, NDRG1, NOS2, NOS3, NOTCH1, NOTCH4, NPPB, NPY, NRP1, NRP2, NUDT2, P4HA1, P4HA2, PCNA, PDGFA, PDGFB, PDGFRA, PDGFRB,
PDIA2, PDPN, PEA15, PECAM1, PF4, PFKP, PGF, PGK1, PGRMC1, PLAU, PLOD3, PLXDC1, PPARA, PPIA, PPP2CB, PRL, PROX1, PRPF40A, PSMB3, PSME2, PTGS1, PTGS2, PTN, PTX3, RARA,
RASGRF1, RHOB, RHOBTB3, RNASE4, RPL13A, RPL28, RPL32, RPL37, RPS2, RPS7, RPS8, S1PR1, SAE1, SERPINB5, SERPINF1, SH2D2A, SLC2A1, SLC2A3, SLC2A4, SLC2A8, SMAD1, SMAD5, SMAD7, SNRNP70, SOD2,
SORD, SPARC, SPP1, SPTBN1, SUMO2, TEK, TGFA, TGFB1, TGFB2, TGFB3, TGFBR1, TGFBR2, TGFBR3, TH, THBS1, THBS2, THBS3, THBS4, TIE1, TIMP1, TIMP2, TMPRSS6, TNF, TNFAIP2, TNFRSF12A,
TNFSF15, TNNI3, TOP1, TRGV9, TST, TUBA4A, TYMP, UCP2, VARS1, VEGFA, VEGFB, VEGFC, VEGFD, ZNF135, ZNRD2

Gene set: 17295094-GeneList
Study: PMID:17295094
Link: http://genesigdb.org/genesigdb/signaturedetail.jsp?signatureId=17295094-GeneList
